# leukotriene receptor activity

Organism: Xenopus laevis
Source: Gene Ontology annotations
Aspect: molecular function
Evidence codes: IEA electronic annotation

Combining with a leukotriene to initiate a change in cell activity. Leukotrienes are pharmacologically active substances with a set of three conjugated double bonds; some contain a peptide group based on cysteine.

Genes annotated directly (3):
- cysltr1.L (cysteinyl leukotriene receptor 1 L homeolog): enables, IEA
- ltb4r.S (leukotriene B4 receptor S homeolog): enables, IEA
- ltb4r2.S (leukotriene B4 receptor 2 S homeolog): enables, IEA

Identifier: GO:0004974
Parent terms: is a icosanoid receptor activity
